PD228465
Homo sapiens, Probes & Drugs

Targets (10):
- TGR: biochemical pActivity 4.3
- LMNA (lamin A/C): biochemical pActivity 4.85
- FTL (ferritin light chain): biochemical pActivity 4.8
- GAA (alpha glucosidase): biochemical pActivity 4.55
- FFP: biochemical pActivity 5.1
- ALDH1A1 (aldehyde dehydrogenase 1 family member A1): biochemical pActivity 5.05
- F2 (coagulation factor II, thrombin): biochemical pActivity 4.83
- HTT (huntingtin): biochemical pActivity 4.9
- NPSR1 (neuropeptide S receptor 1): biochemical pActivity 5.2
- RORC (RAR related orphan receptor C): biochemical pActivity 4.65
